Organism: Homo sapiens
Source: Probes & Drugs

Targets (8):
- ALDH1A1 (aldehyde dehydrogenase 1 family member A1): biochemical pActivity 4.95
- LEF: biochemical pActivity 5.0
- HPGD (15-hydroxyprostaglandin dehydrogenase): biochemical pActivity 4.5
- MAPT (microtubule associated protein tau): biochemical pActivity 4.65
- MEN1 (menin 1): biochemical pActivity 5.45
- NPSR1 (neuropeptide S receptor 1): biochemical pActivity 5.0
- RORC (RAR related orphan receptor C): biochemical pActivity 4.45
- KMT2A (lysine methyltransferase 2A): biochemical pActivity 5.45

Compound: PD232820
